paraoxon
Homo sapiens, DrugCentral

Targets (4):
- ACHE (acetylcholinesterase (Yt blood group)): pIC50 8; enzyme
- CA1 (carbonic anhydrase 1): pIC50 6.47; enzyme
- CA2 (carbonic anhydrase 2): pIC50 7.23; enzyme
- BCHE (butyrylcholinesterase): pIC50 8.15; enzyme
